# Cluster Headache

Organism: Homo sapiens
Source: Harmonizome dataset DisGeNET Gene-Disease Associations
Set type: disease
Association: gene-disease associations curated from genetic association studies
Measurement: genetic association by data aggregation from genome-wide association and other genetic association studies

A type of headache characterized by repeated attacks of unilateral pain lasting 15 to 180 minutes and associated with local autonomic signs. (Human Phenotype Ontology, HP_0012199)

Genes (38):
- ADCYAP1 (adenylate cyclase activating polypeptide 1)
- ADCYAP1R1 (ADCYAP receptor type I)
- ADH4 (alcohol dehydrogenase 4 (class II), pi polypeptide)
- CACNA1A (calcium voltage-gated channel subunit alpha1 A)
- CALCA (calcitonin related polypeptide alpha)
- CCL4 (C-C motif chemokine ligand 4)
- CCL4L1 (C-C motif chemokine ligand 4 like 1)
- CCL4L2 (C-C motif chemokine ligand 4 like 2)
- CD2AP (CD2 associated protein)
- CLOCK (clock circadian regulator)
- GNB3 (G protein subunit beta 3)
- HCRT (hypocretin neuropeptide precursor)
- HCRTR2 (hypocretin receptor 2)
- HFE (homeostatic iron regulator)
- HTR1B (5-hydroxytryptamine receptor 1B)
- ICAM1 (intercellular adhesion molecule 1)
- IL2 (interleukin 2)
- LRP2 (LDL receptor related protein 2)
- MCF2L (MCF.2 cell line derived transforming sequence like)
- MME (membrane metalloendopeptidase)
- MTDH (metadherin)
- MTHFR (methylenetetrahydrofolate reductase)
- MZB1 (marginal zone B and B1 cell specific protein)
- NOS1 (nitric oxide synthase 1)
- NOS2 (nitric oxide synthase 2)
- NOS3 (nitric oxide synthase 3)
- NRXN3 (neurexin 3)
- PER3 (period circadian regulator 3)
- PRL (prolactin)
- RBM3 (RNA binding motif protein 3)
- S100A12 (S100 calcium binding protein A12)
- SELE (selectin E)
- SERPINA1 (serpin family A member 1)
- SLC6A4 (solute carrier family 6 member 4)
- SST (somatostatin)
- TRAF3IP2 (TRAF3 interacting protein 2)
- VCAM1 (vascular cell adhesion molecule 1)
- VIP (vasoactive intestinal peptide)

Link: https://www.disgenet.org/browser/0/1/0/C0009088
